Organism: Mus musculus
Source: MouseCyc, ConsensusPathDB

Genes (13):
- Agpat1 (1-acylglycerol-3-phosphate O-acyltransferase 1)
- Agpat2 (1-acylglycerol-3-phosphate O-acyltransferase 2)
- Agpat3 (1-acylglycerol-3-phosphate O-acyltransferase 3)
- Agpat4 (1-acylglycerol-3-phosphate O-acyltransferase 4)
- Agpat5 (1-acylglycerol-3-phosphate O-acyltransferase 5)
- Cds1 (CDP-diacylglycerol synthase 1)
- Cds2 (CDP-diacylglycerol synthase 2)
- Gpam (glycerol-3-phosphate acyltransferase, mitochondrial)
- Gpat2 (glycerol-3-phosphate acyltransferase 2, mitochondrial)
- Gpat3 (glycerol-3-phosphate acyltransferase 3)
- Gpat4 (glycerol-3-phosphate acyltransferase 4)
- Lclat1 (lysocardiolipin acyltransferase 1)
- Lpcat4 (lysophosphatidylcholine acyltransferase 4)

Pathway: CDP-diacylglycerol biosynthesis I
